Organism: Bos taurus
Source: Gene Ontology annotations
Aspect: cellular component
Evidence codes: IBA biological aspect of ancestor; IEA electronic annotation

Genes annotated directly (3):
- ARPC1A (actin related protein 2/3 complex subunit 1A): located in, IEA
- ARPC2 (actin related protein 2/3 complex subunit 2): located in, IEA
- PLEKHO1 (pleckstrin homology domain containing O1): is active in, IBA | located in, IEA

GO term: muscle cell projection membrane
The portion of the plasma membrane surrounding a muscle cell projection.
Identifier: GO:0036195
Parent terms: is a cell projection membrane; part of muscle cell projection
